negative regulation of ERBB4 signaling pathway
Mus musculus, Gene Ontology annotations

Any process that stops, prevents or reduces the frequency, rate or extent of ERBB4 signaling pathway.

Identifier: GO:0120154
Parent terms: is a negative regulation of ERBB signaling pathway
Regulates: negatively regulates ERBB4 signaling pathway
Aspect: biological process
Evidence codes: IBA biological aspect of ancestor; IEA electronic annotation; ISO sequence orthology; ISS sequence or structural similarity

Genes annotated directly (2):
- Acp4 (acid phosphatase 4): involved in, ISS; IBA; IEA; ISO
- Cadm1 (cell adhesion molecule 1): involved in, ISO
